PMC12198892-pi-2025-0101-Supplementary-Material.pdf-15-DLX4_DLX4
Homo sapiens, Harmonizome dataset Rummagene Transcription Factor Associations 2026

Study: PMC12198892
Set type: transcription factor
Association: gene-transcription factor associations from automated text-mining of biomedical literature
Measurement: association by text-mining

Genes (49):
DMC1, DMD, DMPK, DMTN, DMWD, DMXL2, DNAJA1, DNAJB2, DNAJB9, DNAJC12, DNAJC4, DNAJC6, DNAJC8, DNM1L, DOCK3, DONSON, DPF3, DPH1, DPH5, DPYSL3, DRAP1, DRD2, DSC2, DSC3, DSE,
DSP, DST, DTNA, DUSP22, DUSP5, DUSP6, DUSP9, DUT, DVL1, DVL2, DVL3, DYNC1H1, DYNC1I1, DYNC1I2, DYNC1LI1, DYNC2LI1, DYNLL1, DYNLRB1, DYNLT1, DYNLT3, DYRK1A, DZIP1, EBP, ECE1
